Organism: Caenorhabditis elegans
Source: TF2DNA, genes with a predicted binding site upstream (part 5 of 6)

Predicted targets, continued:
msp-38, Y42A5A.3, ttll-9, lam-2, athp-3, F46B6.6, W05B10.4, dmsr-15, fbxb-26, rabx-5, Y38C1BA.4, srd-70, dhs-1, F40A3.6, cls-1, spig-12, lgc-17, F07F6.8, srh-293, usp-46, H04D03.6, ZK1240.2, F59B2.8, zim-3, Y45G12B.2,
C46A5.1, T25G3.3, T03G11.10, fbxa-78, ser-3, T04A6.2, cutl-7, C23G10.11, rap-2, lips-12, Y116F11B.6, F28F5.6, T05F1.9, flp-14, sosi-1, B0361.9, str-240, C14A6.3, lec-8, Y57G11C.20, K12G11.6, dmsr-16, D2062.13, C27F2.7, gpa-11,
ssp-28, alh-9, F49H12.4, tald-1, Y73F8A.35, srv-4, K10C9.7, F47B7.2, T09B4.7, gei-4, Y67A10A.15, srx-133, clec-239, ceh-85, unc-77, C56G2.5, R08D7.4, nas-2, arrd-24, D1065.3, K08E7.5, imp-3, str-206, mat-1, srtx-1,
ttr-26, srx-60, C25G4.7, nhr-11, K10D3.6, Y60A9.1, fbxb-75, srw-84, scl-9, miro-2, ptr-5, srw-98, B0432.10, C45B11.6, twk-13, clec-86, usp-4, eakr-3, H35B03.1, C49A9.9, Y55F3BR.10, degl-2, Y50C1A.2, Y54G11A.7, F28F9.2,
fbxc-33, rep-1, C34D4.2, hprt-1, srx-130, srh-304, R12E2.13, vps-54, bath-37, R02F11.3, C06A1.3, mth-2, F44E5.4, srbc-62, T14G10.8, Y71A12B.12, end-1, molo-1, act-5, aagr-1, flp-26, col-140, F44A2.3, B0496.1, tbc-10,
kmo-2, inx-5, H12I19.8, srz-105, mrps-18A, ppt-1, srx-64, C49D10.7, C35D6.3, glrx-21, F26G1.2, nlp-24, T25B9.12, hdl-2, T05G5.1, D2085.7, ZK1290.15, lec-12, vab-10, clc-2, srz-79, grl-25, F59D12.2, srlf-28, Y11D7A.7,
paic-1, K09G1.3, K08F4.5, Y97E10AR.4, F22H10.3, ZC434.4, F33D11.7, sri-37, cuc-1, lgc-32, txt-8, C44E12.1, lurp-1, spt-5, C34B2.11, R07C3.3, F29F11.20, F11G11.5, ZC581.2, cyp-35A5, haps-1, nssp-12, str-225, otub-3, F09E10.6,
sas-7, ZC434.10, K07A1.13, mec-2, tasp-1, top-3B, oac-40, C16C10.9, ins-21, Y40B10A.9, egas-2, phb-1, clec-85, T23G11.11, dkc-1, B0495.5, ugt-62, fbxa-140, tnt-2, ensh-1, lars-1, F26A3.4, C25F6.8, tcer-1, R31.2,
arrd-12, Y54E10BL.3, wrm-1, enu-3.2, Y51H7C.3, R13H7.2, T05F1.4, aex-6, oac-8, C08G5.6, vha-17, Y106G6D.8, Y26D4A.17, ges-1, T08H10.3, F53A2.9, C23G10.5, nep-13, R11H6.5, C39B5.14, clec-9, F09E5.12, nspf-3, gtnt-27, ubc-14,
mca-1, col-75, marg-1, let-60, Y51H4A.935, ZC190.8, Y51H4A.6, peli-1, F41E7.6, F32B6.4, T13C2.2, cnnm-5, glt-7, saeg-2, T14G8.2, doxa-1, fipr-24, Y54E5A.8, Y37F4.3, clec-67, F49C12.7, F48F5.6, nhr-56, W04G5.5, ZC449.8,
acs-1, zfp-3, oac-25, C09G9.5, sdz-18, F59B8.1, F47B7.3, C18D4.3, ZK1320.9, F35G12.7, R02F2.6, mop-25.2, Y54G2A.44, Y54G2A.36, srj-8, rpl-13, dnj-25, blos-8, C09G1.4, alh-12, nssp-76, R12C12.4, nid-1, sru-30, gpa-15,
Y53C12A.7, cyp-42A1, dap-3, F26G5.1, C52E2.5, C31B8.16, twnk-1, dbd-4, F41G3.3, cutl-25, etc-1, ins-3, dnc-4, arl-3, rnp-6, R11G10.4, B0416.10, ttr-17, C40H1.2, R05H11.2, Y73B6BL.29, F11E6.6, pals-4, T05B4.9, F14B6.2,
stg-1, F11A5.13, K10D2.5, Y19D2B.1, F36A2.9, trh-1, hda-1, srr-6, abu-14, F15E6.9, lpd-5, hse-5, srh-95, ZK484.3, slrp-1, F35C5.1, T28F4.3, dlhd-1, vgln-1, F42C5.5, 21ur-14670, F17C11.11, cyp-33A1, him-6, F28B4.4,
thoc-1, nssp-29, K11E8.7, R04A9.7, Y57E12AL.6, abts-4, Y55F3BR.7, F40H3.6, rskd-1, B0507.9, lido-7, C29F5.5, fbxb-30, xtr-1, mct-2, kqt-3, ZK228.10, sre-51, hpl-1, W02D9.8, rcd-1, K10C9.1, mrps-2, hot-8, F35C11.6,
W08G11.1, C44B7.7, nsy-4, txt-6, set-22, irld-21, fipr-21, F38B7.10, B0205.1, copg-1, F27D4.4, Y57G11C.41, pqn-2, C09D4.2, fkb-2, C31H5.6, srw-47, Y59A8B.12, col-168, K02B7.3, B0304.2, C13A2.3, dpy-10, phf-30, F58E2.3,
C18A11.4, F54F2.9, mom-4, dyf-2, C50F7.5, cdk-1, C15H11.11, pck-2, cgt-2, F59E12.6, F43C1.5, inx-20, F43G6.10, Y54G9A.7, Y81B9A.4, C15C8.5, C03A3.2, memb-2, F56H6.2, Y50D7A.10, fkh-9, srv-15, C45B2.2, F11A5.17, rbx-1,
lotr-1, cnc-8, lmtr-5, clec-17, clec-2, osta-2, K09F5.1, aqp-5, F56A11.7, acp-3, C39B10.7, str-6, nssp-45, emb-27, H10D12.2, C34C6.3, nhr-157, T28C12.1, F43E2.1, cbn-1, srm-6, C35E7.9, irld-28, gmeb-3, D1086.1,
slt-1, F22E5.13, best-2, cccp-1, F10G8.9, F15G9.3, Y47G6A.32, Y51F10.4, Y75B8A.23, let-805, C33A12.19, prdh-1, che-1, nhr-88, srx-36, sma-9, csn-6, F33E2.10, srsx-27, srz-15, F45E10.2, dsb-3, sta-1, nhr-196, T16D1.1,
math-38, F58F6.3, syx-2, F41H8.2, ugt-29, Y73B3B.1, fbxa-100, xol-1, K10D2.8, pri-1, sdz-13, txt-4, F23H12.3, clec-216, srb-1, C03G5.14, ctsa-1.1, slcr-46.1, DH11.2, zmp-4, C04A11.1, rcan-1, srx-33, rhi-1, mcm-10,
nhr-242, prkl-1, F56D5.2, ubxn-6, ccf-1, tps-1, bed-3, srsx-5, prmt-5, R09E10.2, C01B7.3, nceh-1, cfap-36, F59A1.13, his-27, vab-23, ego-1, srj-55, fipr-9, C48B4.6, F59C6.18, C16C8.7, T08G5.3, R05A10.5, srh-19,
gld-1, nhr-143, F09B12.5, fbxc-16, grl-9, ccd-5, F55E10.5, grh-1, rin-1, D2096.12, clpr-4, grif-1, Y54F10BM.12, che-10, flp-27, papl-1, zeel-1, B0205.9, C35E7.3, ZK185.2, che-2, R05C11.4, F26F2.5, W06D11.3, Y71H2AM.6,
pgp-11, cutl-1, gop-1, sdz-4, nlp-11, otpl-6, C44H9.7, T07A9.15, T21C9.11, W04B5.1, cnnm-1, Y79H2A.4, cdc-42, hpo-6, col-181, F53A10.2, F52D10.2, F07G6.8, F59E11.6, R144.13, uvs-1, dnj-11, ldh-1, hlh-31, cup-2,
str-130, ZK686.5, str-116, F56H9.6, T05F1.11, oac-42, H10D18.6, ces-2, Y47D7A.13, fntb-1, nos-3, Y71H2AM.12, T01C3.11, srlf-9, W04H10.2, Y54G2A.20, isy-1, twk-31, clec-141, sfxn-5, clec-72, kin-3, ZK1240.6, ril-2, moc-6,
K02E10.6, C17H12.12, eri-1, dpf-1, C50F2.5, srh-89, tag-51, alh-7, C06E4.6, F55H12.2, pck-3, cdc-5L, Y51H7C.13, rga-3, Y38H8A.7, srw-51, flp-10, C08E8.3, zfp-2, srh-186, ttr-40, C03B1.6, srw-12, asp-6, C05D9.3,
C16C8.19, Y59E9AL.4, fbxb-39, C37C3.9, F53H4.4, nhr-129, col-37, spig-4, C04E12.10, clec-178, C35E7.2, mfsd-8.4, syx-3, T07D3.4, mps-2, M01G12.10, tipn-1, Y105E8A.27, W02H5.9, hrpr-1, bath-41, Y59A8B.24, anoh-1, wdfy-2, nex-4,
pqn-41, znfx-1, sups-1, F31E8.1, Y46G5A.7, ZC262.2, F09E10.1, T11F8.5, tol-1, C23H5.12, F59A1.12, srt-26, T10B10.9, spe-12, mys-2, nhr-2, srd-75, C50D2.1, C18H9.1, F45E1.2, K08E5.1, xbx-5, T05A8.6, che-13, math-16,
F58D2.4, F54D11.4, AH9.4, imp-1, bkip-1, rab-14, Y69A2AR.14, nhr-61, gst-37, R119.1, rpb-5, M03E7.3, fer-1, ZK1067.4, nta-1, tres-1, K08D9.5, slc-17.2, srx-87, Y79H2A.12, crn-2, R04D3.2, F31D4.2, npr-36, cyp-37A1,
bicd-1, fipr-17, C45B11.2, aps-3, cal-2, E02D9.1, T25G12.6, smgl-2, srh-78, ZC434.9, srw-111, hpo-28, alg-5, cbs-2, ceh-91, F52G3.3, aex-4, apr-1, Y46D2A.2, kvs-3, C15A11.2, vps-50, msh-6, orc-3, T01E8.1,
F32B4.5, srh-193, col-68, F59A6.3, clsp-1, C18C4.5, lnp-1, C14C11.2, rps-17, F07B7.14, zhp-2, ddx-23, nhr-241, C46C2.6, Y43D4A.6, aakg-3, fzr-1, srsx-28, mtch-1, bah-1, rgef-1, ttc-17, nspa-1, lbp-7, sre-41,
F37F2.2, cest-9.1, R144.3, R11G1.1, srh-3, irk-2, eak-6, srab-8, Y59E9AR.10, R07B7.2, clec-165, hhat-2, dve-1, R09H10.5, F36A2.3, srt-62, C29F9.6, comp-1, Y43C5A.3, T20D4.12, C27C7.7, sra-23, cutl-8, pei-2, ttr-48,
lgc-7, C06C6.6, sru-1, C34C12.9, ubl-5, R11H6.2, aat-8, K07B1.7, ZK643.6, sdz-12, ser-2, asm-2, F09C6.3, sri-4, plpr-1, W02F12.2, T04C9.2, hsp-12.2, C45B2.8, rbm-12, F21G4.1, F53C11.4, Y105E8B.9, srz-66, F33G12.7,
bckd-1B, ttr-54, T26E3.10, ugt-54, srsy-1, F53F1.6, srv-34, cdc-73, fbxa-84, F48E3.2, let-413, nssp-43, gcp-2.2, serp-1.1, C47E12.10, clec-170, C06H5.11, ZK892.6, metl-13, acly-2, F08F8.9, kcc-2, F53B1.2, nssp-46, trap-4,
blos-9, aman-3, cyp-23A1, eif-2A, cup-5, npr-20, dbd-11, scc-1, npr-4, clec-79, Y62F5A.10, gldi-4, Y71G12B.18, srh-185, C56A3.5, ipla-6, F21C10.3, tin-44, F08G12.5, Y45F10B.59, dro-1, atn-1, Y45F10D.2, mbr-1, csn-3,
F35A5.1, col-7, otpl-1, vglu-2, tric-1B.1, cogc-2, ell-1, daf-37, spr-5, F35C5.3, F35F10.5, K02C4.5, nlp-60, Y34D9A.7, tag-275, Y75D11A.2, Y52D5A.2, nhr-285, Y53G8AL.4, srg-14, T28F4.6, nhr-40, fbxa-57, ndg-4, app-1,
B0041.8, T10G3.2, sra-31, tmed-3, flwr-1, C32D5.4, F28B3.10, Y80D3A.8, F57B1.6, spia-1, dep-1, thoc-7, oac-36, spi-1, chts-1, R193.1, mcu-1, Y73B3A.8, Y37D8A.2, C04E12.4, unc-22, taf-7.1, Y54F10BM.9, M05B5.1, Y119D3B.21,
C47D12.2, C05E4.15, rod-1, VZK822L.2, srbc-39, Y75B12B.11, C01A2.1, C31E10.1, lin-40, Y55B1AR.2, Y45F10B.3, kin-20, C06C3.10, hsp-16.2, F13A2.6, F32A5.8, par-4, H31G24.1, T27F7.12, F26A1.7, K08H10.10, gvd-1, C49F5.5, ZK622.5, C47E8.1,
srw-61, Y71A12B.23, srd-28, F36H2.5, plr-1, lsy-12, best-18, oac-46, C50H2.5, chil-26, C42D4.13, nhr-288, best-10, K10C9.4, C35D10.5, ubc-1, C32F10.8, zig-5, F55F1.2, col-160, T11F8.2, bus-4, cdr-3, C01B7.5, gfi-2,
K04C2.8, F56F4.3, Y66D12A.16, C52E2.3, M02F4.1, fbxa-167, srd-67, T25D1.1, pwp-1, ttr-58, set-32, pugs-3, str-67, parp-1, C17E7.12, F26E4.3, gtnt-58, T25B9.11, fbxa-72, clc-25, C15B12.2, F46C5.6, C12D5.10, Y94H6A.3, golg-4,
pho-14, lbp-2, T20B6.2, T08B2.15, srz-56, nhr-74, cert-1, nhr-64, nhr-13, Y57G11C.38, C45G9.12, T24D5.6, srt-14, C04H5.1, C16C10.1, B0379.6, Y38E10A.22, C25E10.5, fbxb-71, med-1, Y71G12B.30, srh-22, Y66D12A.3, Y47D7A.7, T22F7.5,
ugt-7, dot-1.3, F16B4.2, Y37H2A.14, B0281.5, ZC204.17, Y49F6B.13, best-15, M151.1, Y58A7A.1, math-44, srd-20, T06F4.3, C53D6.5, sdz-24, wip-1, tag-131, taco-1, F49E10.4, pot-3, let-630, math-22, pqn-54, rpb-6, his-43,
glo-3, Y46E12A.3, ZK418.13, lin-48, lonp-2, Y38C1AA.1, cyb-2.2, C31H1.5, C53D6.8, aakb-1, B0250.5, ser-6, elks-1, T10C6.2, grd-12, egl-9, Y40C7B.1, nas-1, rack-1, enpp-1, dhs-16, F57C9.6, M01G12.5, mlt-10, dsb-2,
F53G2.1, egl-15, F53C11.5, gnrr-2, srh-140, gras-1, srx-43, dgk-5, M60.6, C17F4.8, arrd-11, F26A1.9, asp-14, C18A11.3, Y43F4B.10, glr-8, F26F12.4, skr-1, C01A2.4, nssp-55, tyr-2, ZK328.6, sft-1, F46B6.5, drd-10,
F47B8.5, T01C4.8, W09B6.4, mul-1, rap-3, cbp-3, F58D5.3, adm-2, rplp-0, W04H10.5, msrp-5, Y39E4B.5, fbxc-45, E02C12.12, Y119C1A.1, T28D9.1, pes-7, Y57G11C.30, Y24F12A.1, mgl-2, Y39G8B.9, ZC477.10, acs-7, F46A8.11, T23D5.8,
btb-9, srxa-1, C27B7.6, fbxo-11.2, C54G4.7, lst-1, 21ur-12313, F30H5.5, F13H8.1, irld-17, rund-1, clk-1, Y38A10A.7, clec-145, nhr-90, ZK652.8, hlh-26, baf-1, grp-1, vps-36, Y41E3.8, irld-48, fbxa-209, K01D12.10, K02H11.9,
F12E12.3, sir-2.4, B0001.8, W04A8.6, R02F2.8, arrd-2, T06D8.9, npr-11, F14F8.9, C53D5.5, ZC404.16, irg-4, B0563.18, C30E1.6, C06G3.4, ergo-1, prp-8, F47B8.18, Y53G8AL.3, T28A8.3, fbxa-88, C30G12.1, M163.9, ZK484.7, Y53C12A.10,
hrpu-2, C18D11.6, F22B7.1, apc-17, F09F9.5, F56C3.8, wdr-31, jkk-1, F13H10.8, Y38E10A.14, gly-14, F38A1.6, gtnt-49, hop-1, F47B8.8, znf-474, rbx-2, F18E2.15, cpna-1, srrt-1, B0348.2, idpp-4, F21G4.3, srx-76, fbxb-80,
srh-239, nhr-134, fbxb-61, M60.7, F32B5.3, ncx-4, ZK686.1, Y38F2AR.10, ech-4, ZK131.11, hrg-11.3, Y43F8B.29, rabs-5, R07E3.1, trm-1, clec-251, cnc-3, F58D12.5, ccm-2, C17G1.2, F55E10.4, ZK287.1, epg-2, srbc-17, coq-4,
nhr-167, ace-3, Y106G6H.6, T24C12.4, eyg-1, F42E11.3, C07A12.18, F56D5.6, T03F6.10, cye-1, spe-19, C33G8.13, Y43D4A.5, T26E4.18, srr-10, K02E7.4, F49E12.7, fbxb-67, F34H10.3, C09G12.5, ani-3, abf-1, nduc-2, Y66D12A.24, Y45F10C.1,
jac-1, F52E1.14, Y94H6A.10, H23L24.1, famp-1, ccch-1, lgc-58, htp-1, ech-2, poml-3, W08E12.9, Y38F1A.8, C02B8.12, nhr-10, gplb-1, mau-8, F33D4.6, Y4C6B.4, F58F9.6, clec-56, sup-10, F25B4.8, K08F9.3, ZK829.9, Y55F3AM.21,
F32D8.15, Y17G9A.3, Y97E10AR.1, C24D10.9, R148.5, best-9, ptr-2, M04D8.7, lag-2, R09B5.11, ZK1098.11, Y71F9B.9, str-94, irg-8, scrt-1, C35A11.4, Y37B11A.3, Y52E8A.1, nas-28, C18G1.8, pag-3, clp-10, mom-1, hrdl-1, F15G9.6,
Y49E10.18, D1081.3, dhhc-9, Y87G2A.19, C03C10.2, srj-24, lys-3, cpg-18, ftr-1, lagr-1, srz-47, twk-49, pqn-89, Y49E10.21, K06B4.15, F46F3.3, T06C12.14, ced-8, spr-2, W04C9.6, pals-40, rab-30, fbxc-37, T01H3.5, tyr-5,
cogc-3, C46G7.2, fbxb-82, C41H7.2, cya-2, F46F11.8, D1054.1, thoc-3, hip-1, T28C12.6, C07B5.6, tbx-42, ztf-27, rpl-23A.1, gtr-1, lhpp-1, R08A2.7, Y57G7A.6, F55F3.4, C38C5.1, lgc-27, unc-58, wdr-48, F52C6.2, sek-4,
ttbk-7, gob-1, T08E11.1, clpr-3, nlp-61, F53C3.3, nhr-260, cpna-2, cpz-1, stdh-1, col-152, coa-4, spp-30, T28D9.4, str-220, nssp-90, F48F7.5, uev-3, nyn-2, sbds-1, spe-27, pdi-2, Y39E4B.11, pole-1, E02A10.5,
vtip-1, ZC190.9, ztf-15, sinh-1, arrd-8, T19D12.5, ifb-2, K06A4.6, dbd-15, C35C5.10, cutl-22, pgp-14, R11D1.4, C47E12.14, hizr-1, ZC116.1, Y45G12C.16, C09F9.2, set-31, Y39B6A.3, henn-1, efl-2, ttr-2, Y54E2A.5, acs-19,
htt-1, sta-2, gsa-1, F31F6.2, R06A10.5, Y71G12B.2, nep-24, clec-27, msh-2, nssp-79, C05C10.7, K07H8.9, eef-2, C28C12.12, F57G9.3, nkcc-1, F35E8.1, F35D11.1, C13G5.2, anr-11, clec-64, C07H6.2, W06D11.5, acdh-3, ssp-11,
acl-1, Y47G6A.9, W04G5.8, F22B7.3, srz-43, F55B11.4, C13C4.8, ZK1053.2, srw-11, Y22D7AL.3, grd-5, mog-2, F40A3.4, fbxb-63, oig-5, C05E11.6, sma-5, phat-3, ZK938.3, clc-24, F52C6.13, K02D10.3, citk-2, fbxb-103, T07H3.10,
T15B7.15, F15E6.6, M01A8.1, jmjd-1.2, R05D7.1, apa-2, hgap-2, hpo-38, acs-10, nssp-68, B0513.4, C24B9.3, Y94H6A.5, lin-18, srh-208, natc-3, C40A11.7, F59A1.6, enol-1, srd-17, tag-4, str-163, nep-7, B0252.3, sri-21,
T27F6.7, C55B6.1, dagl-2, ceh-23, cyp-14A5, gcy-11, M02B1.4, T06D4.6, F49F1.7, C14H10.3, ufbp-1, gcy-6, Y46G5A.8, moc-2, nefr-1, Y26D4A.13, T14G8.4, irld-58, K08A2.2, T19D12.10, Y11D7A.3, gpa-1, F54B3.2, tmem-231, F10G2.4,
K05C4.5, C17A2.4, snpc-3.3, unc-96, C23G10.10, ceh-74, C06A6.7, clec-113, ctsa-3.2, srt-3, C08E3.14, mdt-6, F41G4.7, B0454.26, clec-114, fbxa-76, thn-3, DH11.5, C54F6.17, lin-7, srz-32, col-154, srh-171, atrn-1, F40B5.2,
txt-14, acs-17, gro-1, M01H9.4, T05E12.3, snx-6, pes-8, ttr-20, T23G4.127, gpa-4, col-63, fbxa-131, srh-18, B0457.6, mel-26, C23H4.6, ZK1320.13, cbd-1, plc-4, hil-1, fbxa-105, F21D5.4, coh-3, clec-132, ngn-1,
C03H12.1, unc-18, samt-1, T28B4.2, Y47G6A.18, sucl-2, F19B10.10, Y32G9A.5, C04A2.15, ZK1307.1, usp-48, Y53F4B.19, ZK1053.7, T07D3.6, mrpl-20, T04C10.3, ZK856.7, nhr-48, F40E3.6, vang-1, C47A10.12, ZK262.19, fbxb-45, Y71F9B.6, edg-1,
C14B1.2, C49G7.7, T06G6.3, bgnt-1.3, gars-1, ver-3, ZC412.5, Y55F3C.4, cmk-1, Y82E9BR.22, lev-11, bath-42, C18F10.2, W08F4.11, srw-60, flp-6, K10C8.4, F11A5.16, T28A11.5, ins-7, C17H12.5, W02B3.3, M176.5, ngat-1, T10B11.6,
catp-6, snf-6, R07A4.2, gpr-158, F28B12.1, C33G3.5, zip-9, nit-1, C29F7.2, R02F11.2, pold-1, srw-17, dscc-1, BE10.3, F36H9.8, F54H5.3, hif-1, adh-5, F49C5.5, nhr-163, sap-140, F13E6.2, srd-40, gldi-10, fbxa-136,
Y56A3A.31, F31E9.3, gpx-1, F49C12.3, F10G8.1, T19D12.6, R11A8.1, mev-1, T02G6.5, trhr-1, Y116A8C.49, nrde-3, F53E10.1, slc-36.1, srbc-13, rps-3, aap-1, C34F6.11, Y43F4A.4, tbp-1, cyp-13A3, nssp-1, ZK792.5, his-38, srz-82,
ppm-2, phat-8, idpp-6, R06B10.1, ZK863.8, ebp-3, Y41E3.19, nprl-2, F19G12.1, R12C12.8, atg-10, lmbr-1, Y66C5A.2, F26G1.11, C25A8.5, C54D10.4, Y67H2A.10, F09A5.2, T25B9.5, nhr-32, C34F6.10, T28A11.17, K06B9.2, sumv-1, H21P03.10,
pros-1, ZK783.3, tbc-3, gei-14, clec-35, F54B8.4, ptp-5.3, srg-40, srg-45, bath-24, C04G2.10, K03D3.2, D1022.4, T25B9.4, C25H3.17, ant-1.1, clec-98, csn-1, jun-1, tbce-1, C24D10.4, sir-2.3, ZK1128.7, srw-124, clec-232,
gtnt-15, C09E7.5, trm-61A, Y59C2A.2, ZC53.1, F11C7.2, frpr-6, hsp-6, srh-51, Y43F8C.3, C34D10.1, pfk-1.2, pef-1, daf-15, R11D1.1, nas-10, gpx-2, Y50D7A.1, sucl-1, F46G10.2, C01B10.11, ZC204.13, let-607, spp-22, T22D1.8,
Y53F4B.20, C05C12.4, F46B6.2, arrd-22, srz-74, golg-2, nhr-84, rnp-3, math-10, psme-4, arr-1, abu-6, srh-167, C14C11.7, F36A4.11, F46H6.5, Y43F8A.2, srz-102, Y54G2A.12, acr-24, T11F9.22, mei-1, nhr-203, C05C10.8, sknr-1,
aco-1, Y47C4A.1, rps-12, rpl-23, T27A3.8, skpo-2, tag-10, gst-13, adss-1, Y12A6A.1, nlp-31, B0546.3, K05C4.4, gly-13, btb-18, acn-1, Y13C8A.4, cysl-2, C06H5.12, Y77E11A.12, Y116A8A.7, Y73F8A.12, C07E3.4, F37C4.4, nhr-101,
JC8.7, ztf-14, T02E1.2, pid-3, sre-20, M176.4, Y51A2A.12, argk-1, T06A4.1, str-45, mfsd-13.2, C14B9.2, C15C6.2, F32E10.5, tcc-1, cest-16, F49D11.2, C17A2.7, math-9, pgl-3, cdf-1, gcy-25, malt-1, lgc-56, srh-271,
pde-1, Y39H10A.4, clec-247, ver-1, tpxl-1, unc-45, T04A6.3, T05H4.4, hlh-15, srsx-1, eri-6, ife-5, R13A5.15, F36H5.13, drsh-1, Y37E11AL.4, F59A3.13, Y116A8C.27, F13D12.8, F33H2.3, gsr-1, bug-1, C01G10.14, F52F12.8, gnrr-3,
tsp-1, pix-1, kin-33, nhr-75, fbxc-43, ins-20, tmem-208, vha-8, K11H12.4, cls-3, sym-3, pnc-1, C27D8.4, spig-6, Y38E10A.8, ctsa-2, elpc-3, ZK177.2, Y67D2.5, C50E3.6, str-101, T10B5.4, alh-2, cyp-44A1, ragc-1,
let-858, C37H5.14, bpnt-1, C28H8.3, ZK616.61, dop-3, srh-44, C39D10.5, srh-300, smk-1, Y39A3A.2, R06A10.1, M04D5.3, W04A4.2, W09B7.3, F14B8.5, csn-2, acdh-9, clec-207, C50E10.2, F55G1.7, F48C5.2, C54F6.12, gck-2, mrt-2,
C03B8.2, rmd-1, H20E11.3, hex-2, F25E5.16, R07D5.2, vit-1, F01D5.1, C36C9.5, srw-57, twk-6, arx-3, rbc-1, gpa-7, Y48C3A.1, dlc-4, F02E11.7, glb-15, srh-63, srx-20, K10C2.8, nlp-13, gtnt-35, C04H4.1, srd-68,
F54E4.4, eif-1.A, pqe-1, M28.2, srz-99, F25E5.5, Y7A5A.9, dpf-2, sru-35, chs-1, acbp-7, spe-47, nhr-222, gsk-3, str-47, ZK856.18, EEED8.18, Y18H1A.11, F36H1.11, apm-3, fbxb-114, col-119, npp-7, K07A1.15, Y102A5C.2,
clec-189, srj-20, hpa-1, srx-42, ZK856.11, C14A6.12, kin-16, srh-299, srw-102, marc-2, set-30, T04F8.3, sftb-6, M03F4.4, polk-1, ule-2, C17D12.3, ric-8, C25F9.5, natc-2, F44E5.3, BAH-4, C04E7.3, C29G2.1, flh-2,
cyp-25A5, bus-24, cpi-2, nlp-7, tatn-1, Y39A3A.4, ent-2, ugt-42, myo-1, T20D3.11, Y57A10A.3, dnj-20, F09C6.11, hyl-2, srbc-75, his-73, T28F2.1, C24A11.5, mboa-1, C33G3.4, slc-17.1, dct-1, wars-1, T03F1.11, lgc-47,
M163.5, cest-30, nyn-1, clc-14, C24A3.4, nssp-58, CD4.11, hsp-90, ven-1, R02D5.6, inx-9, nhr-136, T16H12.13, ZK669.3, srh-17, srw-75, tag-164, B0001.7, K09E4.1, mrpl-58, srh-83, gtnt-39, sqv-8, cup-16, ZK355.2,
Y65B4BL.4, acdh-4, C29F5.8, Y43F8C.7, D2005.3, folt-2, cpn-4, cyp-13A8, C15H9.5, C11H1.7, nep-8, dpy-19, T06C12.11, sri-42, kdin-1, F38B7.3, Y38F2AR.12, cest-34, kxd-1, bpl-1, mix-1, nhr-286, smc-5, T20D4.8, F36H12.13,
sox-2, rhgf-3, Y46E12BL.2, col-90, T26E4.7, Y38F1A.7, pro-1, F14D7.14, dpt-1, F45E12.5, lim-8, ZK938.1, mdt-31, W09C2.7, fbxa-74, aspm-1, ugt-58, sra-9, rpn-11, slc-17.3, nhr-251, Y53F4B.11, C33F10.11, srh-75, srbc-24,
srz-19, F15D3.5, ran-2, btb-17, Y53G8AM.2, igcm-2, T02G5.15, hap-1, K08E7.6, C49H3.16, srf-3, noa-1, arrd-13, C51E3.9, srsx-29, mdt-21, math-43, F01F1.15, M199.9, Y75D11A.1, irld-39, brap-2, skr-13, cdc-14, lap-2,
Y48G9A.6, srxa-13, dod-21, F18H3.1, let-721, F54G2.1, C12D8.21, R05G6.4, F07C4.10, Y45F3A.8, chil-12, clec-198, rad-54.B, fbxc-27, F53A2.1, hch-1, T17A3.12, cnt-2, H38K22.7, C55C3.8, pis-1, atp-3, mapk-15, aars-2, unk-1,
C25A8.1, cec-2, F14B4.1, K07F5.15, his-41, ZK673.11, T04C12.7, prdx-3, chtb-1, D1007.15, Y37H9A.5, Y54G2A.28, nex-1, timm-17B.2, K07H8.12, soap-1, F43B10.1, klf-2, C50C3.5, C17C3.11, C01A2.9, pals-1, Y19D10A.10, ZC53.4, T16G1.18,
H23N18.6, srx-45, C27C12.4, F38E11.6, vps-51, T06E4.7, pqn-57, pst-1, Y37H9A.2, Y49F6B.9, algn-12, ugt-48, Y57G11C.36, mab-3, ogr-2, clh-3, olrn-1, F54H5.5, Y67A10A.2, ZK1307.2, fbxc-51, sri-39, R09H10.3, F13H10.3, pyk-1,
mbd-2, Y48A6C.4, crn-1, C24A11.2, btb-8, mob-3, F47E1.1, ast-1, hda-6, gba-3, ZK1236.1, ZK697.1, pgp-7, srd-42, K10H10.7, lig-4, srx-23, F55C9.3, ZK1053.1, C53C11.5, F21D9.3, srz-90, T10E9.2, crh-2, unc-2,
oac-29, R10D12.7, wbp-11, K11D2.1, F16G10.10, Y1A5A.1, C16D6.3, C15B12.8, flad-1, C55H1.1, eme-1, H02F09.2, 21ur-12508, tag-151, F56H6.1, F14D2.19, F41C6.7, C54D10.9, scpl-3, W02G9.10, spcs-3, F19B10.4, ZK899.3, cal-7, mltn-7,
clec-87, eng-1, srdf-3, cest-19, brc-1, Y66D12A.7, vha-2, dlc-5, col-170, Y4C6B.1, H01G02.3, F35D2.1, clec-233, spe-54, Y110A2AR.1, pcp-1, CE7X_3.2, ZK418.6, fbxb-18, stim-1, Y60A9.3, srj-54, B0403.3, C30A5.16, cpt-5,
T19H5.7, R09H3.2, T08G11.3, slc-17.7, ptr-14, T10B10.4, mpz-6, dos-3, gck-4, Y39G8B.7, dph-6, C08H9.15, pfn-3, K04C2.3, phat-7, F26E4.2, C34C12.1, fce-1, F54C8.7, Y73F8A.36, ZK783.5, sra-14, Y105C5A.9, nhr-81, sike-1,
Y43F8B.14, ipla-3, C23F12.3, F40A3.2, nekl-4, gclm-1, sma-1, grsp-2, srh-286, Y51H7C.12, T07D3.3, cnx-1, T07F8.4, gsto-1, E01B7.2, dhs-31, F21F3.6, hpo-37, vps-13A, clec-259, Y66H1A.5, glr-2, gskl-1, citk-1, cyp-13A1,
trp-4, flap-1, lgc-15, pugs-9, C02D5.4, T23G11.10, glb-27, F02E9.5, srbc-22, Y37H9A.1, nhr-282, angl-1, ivph-3, lem-2, qns-1, fbxa-147, hsp-110, srh-11, AC7.3, mkk-4, pph-6, cdc-48.2, jud-4, srdh-1, srh-31,
F53B6.4, lgc-25, ndx-8, snf-5, trpl-4, vps-18, F33H2.2, hsf-2, cyp-13A11, art-1, tofu-4, daf-31, F47G4.4, Y110A2AL.4, kpc-1, srx-77, ccdc-12, dock-11, rab-3, gtnt-56, Y55D5A.1, D1022.5, C17F3.3, gtnt-18, cope-1,
Y51H4A.1, Y105C5A.17, fbxa-99, hsf-1, W01C9.1, F56D6.12, srt-48, sdz-16, F40G9.12, nstp-2, F45D3.3, C03H5.6, srh-291, fbxb-93, 21ur-15455, Y6G8.9, dpy-23, oxy-4, his-32, pro-3, C30F12.3, gem-4, fkb-3, swsn-2.2, srh-109,
T07F12.2, sma-10, C46A5.4, wdr-62, ketn-1, ule-4, lec-3, F19C6.5, copb-1, bud-31, mex-1, F37A8.5, C17E7.4, cyp-34A5, srz-78, sel-15, F23F12.3, D2045.9, trap-1, ldb-1, dbd-9, nsun-4, T25B6.1, C37H5.13, C10A4.2,
str-226, lit-1, rde-11, Y43F8B.13, F45D11.5, aat-1, suco-1, did-2, F55D1.1, F56A8.3, Y53G8AR.1, T12A2.5, C30B5.2, Y92H12BR.3, lips-17, fbxa-38, F26C11.1, rdl-1, str-40, srj-29, srh-36, F02E9.1, sre-49, mod-1, tag-329,
Y39F10C.2, srz-38, C15C6.3, pkg-2, Y37H2C.4, fbxa-107, C05E11.3, ceh-12, snpc-3.4, lin-53, D2030.12, nssp-56, ula-1, C18G1.9, Y82E9BR.9, ZK1248.20, F20G2.2, rib-1, F42G2.2, cdr-1, K09E2.1, F35H10.10, ZK822.9, C04E7.5, sod-3,
PDB1.1, T27C5.10, teg-1, nhr-124, far-3, mab-10, ZC504.1, F54B8.1, etfm-1, del-10, F28D9.4, H12I13.5, chch-3, ins-4, sptf-1, pph-4.1, srw-53, K05C4.2, C08E8.4, ZK353.9, bus-22, E02H9.2, mex-5, nspg-8, srj-44,
F38A5.6, T11G6.2, F19B2.6, kin-30, K07C11.8, lpd-3, lgc-52, F25B5.6, str-2, srgp-1, oma-1, osp-1, tag-278, slx-1, F33E2.6, ZK354.2, semo-1, glct-3, glr-4, gipc-1, srh-275, B0496.6, eppl-1, ttr-23, him-5,
his-67, comt-4, acly-1, gls-1, C04E7.1, C31E10.5, sssh-1, F07G6.5, W02D7.4, sql-1, npp-3, F35F10.7, cyp-29A4, F23H11.4, srbc-59, math-20, srh-1, madf-1, fbxa-149, M116.5, snpn-1, F43G9.21, bli-1, hog-1, Y38C1AB.7,
K04F1.8, K06B9.4, C32D5.10, E03H4.4, rap-1, W08A12.2, cest-10, T13C5.7, nuo-4, lido-17, F55A4.3, crmb-1, pigu-1, stg-2, stdh-2, F02H6.7, srt-6, srf-5, tbc-20, C30G12.4, cutl-10, nssp-8, try-9, C50F4.4, atz-1,
K08F4.12, spp-8, col-177, tmd-2, R02D5.1, ZK757.10, grd-13, chil-6, R74.2, immp-1, ZK783.7, aakb-2, C10G11.1, F53A9.9, F40F12.3, adt-2, sec-15, arx-4, Y50E8A.10, F42G2.5, C34B2.3, Y71H2AM.3, srr-4, clc-11, K02F6.6,
rfc-2, C35D10.10, srt-17, pals-30, pan-1, phat-5, F41C3.11, Y77E11A.8, Y49F6B.14, trp-2, glb-14, Y38H8A.1, Y53G8AM.8, srr-1, nhr-231, lido-15, nhr-30, syf-1, atad-3, pqn-22, ZK287.9, F36H9.2, ttc-1, C02G6.3, C30G12.2,
C38C3.3, K08H2.10, pqn-36, C01G10.9, samp-1, Y57G11C.3, F36A2.2, meg-4, B0205.8, F53C3.6, F45F2.11, dod-22, C26B9.5, gcst-1, F15D3.4, hlh-34, wdr-5.1, Y47G6A.7, Y50D4A.5, srt-69, sdz-28, pugs-6, ndub-5, F47B10.6, pyt-1,
C16D9.5, icmt-1, srg-47, Y32B12C.1, K07F5.8, B0024.4, Y116A8C.24, ZK742.4, T22G5.3, dmd-10, gcn-2, Y59A8B.25, T23B5.3, Y73B6BL.12, klf-1, ndrr-1, sgcb-1, cox-7C, B0507.5, sdz-27, grd-1, T16A9.3, C01H6.4, F18C5.5, C31H5.5,
rnp-2, spgt-1, mtr-4, mct-3, nhx-9, vps-35, ubc-12, ttr-36, C41G6.12, mat-3, clp-3, cutl-20, inx-11, nsph-1.1, srx-39, T07E3.3, C54F6.18, ttr-56, zyx-1, srh-183, cas-1, srd-9, srt-8, F32G8.2, F36A4.4,
glp-1, ehbp-1, F43C11.4, cfi-1, F42A10.9, adr-1, F21C10.6, T27C10.8, F54C9.7, lpr-5, F22B3.5, kcnl-1, nhr-20, F40G9.8, Y105C5A.10, col-183, F54D12.4, R12C12.5, rnh-1.0, penr-1, str-120, F20C5.7, D1081.12, str-25, ant-1.4,
C25D7.16, csc-1, F54B11.7, fbxa-202, epi-1, iffb-1, btb-13, Y37E11B.2, F23B2.7, marc-3, hlh-27, srw-101, F57B9.3, fbxc-48, C36B7.3, ints-13, mdt-11, mtx-1, Y48E1B.3, Y116F11A.6, oac-21, str-223, hlh-32, gst-33, F13H8.11

Transcription factor: blmp-1 (B lymphocyte-induced maturation protein 1 homolog)
